Organism: Mus musculus
Source: MSigDB 2026.2.Mm, Mammalian Phenotype Ontology

Members (5):
- Lyst (lysosomal trafficking regulator)
- Lef1 (lymphoid enhancer binding factor 1)
- Tyr (tyrosinase)
- Bcl2 (B cell leukemia/lymphoma 2)
- Sox10 (SRY (sex determining region Y)-box 10)

Gene list: MP_ABSENT_HAIR_FOLLICLE_MELANIN_GRANULES
absence of the pigment polymers located in the hair follicles
Exact source: MP:0000394
